SUMO binding
Canis lupus familiaris, Gene Ontology annotations

Binding to the small ubiquitin-like protein SUMO.

Identifier: GO:0032183
Parent terms: is a ubiquitin-like protein binding
Child terms with annotated genes: SUMO polymer binding (4)
Aspect: molecular function
Evidence codes: IBA biological aspect of ancestor; IEA electronic annotation

Genes annotated directly (6):
- CBX4 (chromobox 4): enables, IBA; IEA
- HABP4 (hyaluronan binding protein 4): enables, IEA
- TDG (thymine DNA glycosylase): enables, IEA
- UBA2 (ubiquitin like modifier activating enzyme 2): enables, IEA
- USP25 (ubiquitin specific peptidase 25): enables, IBA; IEA
- USPL1 (ubiquitin specific peptidase like 1): enables, IEA; IBA

Further genes annotated to more specific terms (4):
RNF4, SIMC1, SOBP, RNF111
